# Postoperative Complications

Organism: Rattus norvegicus
Source: Rat Genome Database disease ontology annotations
Further genes annotated only to more specific terms: 857
Evidence codes: ISO sequence orthology

Pathologic processes that affect patients after a surgical procedure. They may or may not be related to the disease for which the surgery was done, and they may or may not be direct results of the surgery.

Genes annotated directly (7):
- Alb (albumin): spontaneous, ISO PMID:23225108
- Bche (butyrylcholinesterase): ISO from CTD PMID:6039104
- F7 (coagulation factor VII): ISO from CTD PMID:12707733
- Hbb-b1 (hemoglobin, beta adult major chain): ISO PMID:37719533
- Nppb (natriuretic peptide B): ISO from CTD PMID:23019395
- Pf4 (platelet factor 4): disease progression, ISO PMID:20691844
- Pomc (proopiomelanocortin): ISO from CTD PMID:4371370

Identifier: DOID:9000790
Synonyms: Postoperative Complication
Parent terms: is a Pathologic Processes
Child terms with annotated genes: short bowel syndrome (4); malignant hyperthermia (16); Incisional Hernia (1); Surgical Wound Infection (1); Graft Occlusion, Vascular (5); Postoperative Pain (3); Reperfusion Injury (830); Postoperative Cognitive Dysfunction (30); Anastomotic Leak (1); Delayed Emergence from Anesthesia (2); Postoperative Atrial Fibrillation (5); Surgical Wound Dehiscence (1)
